Organism: Homo sapiens
Source: Enrichr library Rummagene transcription factors
Set type: gene sets mined from supplementary tables of open-access papers
Resource: https://rummagene.com/

Genes (19):
- GPM6A (glycoprotein M6A)
- SIX3 (SIX homeobox 3)
- WNT7A (Wnt family member 7A)
- MITF (melanocyte inducing transcription factor)
- SOX2 (SRY-box transcription factor 2)
- GCG (glucagon)
- NPHS2 (NPHS2 stomatin family member, podocin)
- TRIM11 (tripartite motif containing 11)
- LRP6 (LDL receptor related protein 6)
- FOXA2 (forkhead box A2)
- LMX1B (LIM homeobox transcription factor 1 beta)
- PRODH2 (proline dehydrogenase 2)
- SOX3 (SRY-box transcription factor 3)
- SHH (sonic hedgehog signaling molecule)
- COL4A4 (collagen type IV alpha 4 chain)
- NPS (neuropeptide S)
- IPO13 (importin 13)
- LDB1 (LIM domain binding 1)
- NEUROG2 (neurogenin 2)

Gene list: PMC3250374-mv-v17-3583.nxml--PAX6 PAX6
Study: PMC3250374
